Organism: Xenopus laevis
Source: Xenbase phenotype annotations

Genes whose perturbation gives this phenotype (6):
- nav2.L (neuron navigator 2 L homeolog): CRISPR PMID:38152138
- nav2.S (neuron navigator 2 S homeolog): CRISPR PMID:38152138
- sdc4.L (syndecan 4 L homeolog): morpholino injection PMID:27235146
- sdc4.S (syndecan 4 S homeolog): morpholino injection PMID:27235146
- smarca5.L (SNF2 related chromatin remodeling ATPase 5 L homeolog): morpholino injection PMID:16169710
- smarca5.S (SNF2 related chromatin remodeling ATPase 5 S homeolog): morpholino injection PMID:16169710

Phenotype: abnormal hindgut morphology
Any unspecified morphological anomaly of the hindgut, such as, for example, abnormal shape or colour.
Identifier: XPO:0102367
Synonyms: abnormal morphology of hindgut
